Organism: Homo sapiens
Source: Biocyc, Enrichment Map gene sets

Genes (4):
AGA, ASPG, ASRGL1, GOT1

Pathway: L-asparagine degradation
Identifier: ASPARAGINE-DEG1-PWY-1
